# ZNF282 (zinc finger protein 282)

Organism: Homo sapiens
Source: ChEA3 tissue library, fibroblast
Content: genes co-expressed with the factor in samples of this tissue

Co-expressed genes (300):
EEF2, STRN4, TAOK2, MAZ, BAG6, PPP1R9B, FBXL19, LONP1, FKBP8, ATXN7L3, RNF40, UPF1, SCAF1, SNRNP70, RABL6, INTS1, GRK2, MTA1, SCRIB, SBF1, SENP3, USF2, REXO1, TMEM259, U2AF2,
ZNF598, ZBTB7B, FZR1, ZNF777, KDM5C, CENPB, IRF2BP1, NELFB, CSNK1G2, SMG5, NEURL4, PKN1, SYMPK, ZNF787, STK11, ERF, MINK1, ANAPC2, PRR12, MLLT1, AP3D1, AP2A1, PRRC2A, DVL1, PRKCSH,
LEMD2, SLC4A2, UBTF, TRAF7, PHRF1, CDC42BPB, TMEM250, MAP2K2, BTBD2, NUMA1, USP19, GBF1, RAB11FIP3, LLGL1, GDI1, SCAP, TBC1D10B, PTPA, TBC1D9B, FOXO4, CEP170B, CIC, DGKZ, ZNF512B, AKAP8L,
CLUH, RING1, SUPT5H, AP2A2, RAB35, CTB-50L17.10, GLYR1, EVI5L, SLC2A4RG, ARFGAP1, ZNF316, RUSF1, LZTS2, FBRS, PEX5, PLCG1, ZSWIM8, CAPN15, REPIN1, ATF4, KIF1C, FAM53B, GIPC1, HIRA, PPP1R12C,
USP20, MGRN1, MEGF8, PBX2, ZNF205, KLF16, WDTC1, PPP6R1, SBNO2, AKAP17A, STX5, PES1, BAHD1, APH1A, ZNF646, TBKBP1, ACIN1, ARHGEF18, CALM3, MIB2, DAPK3, MOGS, ZC3H7B, H1-10, CCAR2,
FSCN1, DGCR2, KDM4B, GSK3A, DDX23, ESRRA, PKD1, GAK, MAP7D1, CMTR1, GTPBP1, GNB2, SH3GLB2, ZNF865, CNOT3, RPTOR, SND1, NACC1, DNM2, GNA11, GTF3C1, SRC, SF3A2, CACTIN, CHD3,
AKT1, EXOC7, CARM1, DLG4, SH2B1, WDR82, CNOT12, SPINDOC, LSM14B, EIF4G1, KIFC2, ADD1, ABHD17A, MTA2, RBM15B, ARL8A, CDK16, ABL1, ARHGEF11, NSMF, KHSRP, OGFR, PFKL, PELP1, DVL2,
INPPL1, DNAJB2, CTDP1, TNRC18, PNPLA6, KDM2A, CLSTN1, EDC4, GCN1, UBXN6, CLPTM1, PPP6R2, TAB1, CLASRP, ZNF653, UBA1, FKBP10, NDOR1, SLC38A10, ZNF768, BRD1, USP5, XAB2, SART1, ZNF358,
CLCN7, INO80E, HNRNPL, AXIN1, MARK2, RGP1, MEPCE, SPTAN1, ZBTB12, HNRNPUL1, SRRT, BCAR1, HNRNPUL2-BSCL2, PSMD3, LRRC45, GNB1, DAB2IP, EIF4H, DCAF15, KIF7, TLE5, VAV2, ATAD3A, MPRIP, PLXNA1,
SEC16A, LRP3, USP35, SCYL1, MYO9B, RNF31, GPSM1, KMT2B, MBD3, GANAB, KCTD17, LDB1, DLST, PIK3R2, IP6K1, NUCB1, CHD4, KLC2, TSC22D4, WDR6, SYDE1, PKD1P1, FOXK2, SUPT6H, RAPGEF1,
SF1, HGS, WIZ, PRRC2B, ARHGAP39, CLIP2, DDB1, GRINA, PLXNB2, PLEKHM2, RP11-958N24.1, SLC39A7, MED25, POLR1A, CEP131, TNPO2, BRSK1, MAN2B1, PTBP1, GTF2F1, NOP53, PIP4K2B, MAPKAPK2, DHX30, OBSL1,
DHX37, ABR, PI4KA, AGAP3, TNK2, RARA, BLTP2, DHX38, MAML1, ZNF629, CASKIN2, NCOR2, TELO2, LRFN4, MLLT6, GNAS, AMBRA1, CPSF1, ZBTB22, HTT, ARHGEF25, PGAP6, MED24, FLNA, TRRAP
